GO0048266 behavioral response to pain
Homo sapiens, miEAA, miRWalk GO mature

microRNAs (7):
hsa-miR-335-5p, hsa-miR-423-5p, hsa-miR-17-5p, hsa-miR-26b-5p, hsa-miR-20a-5p, hsa-miR-27a-3p, hsa-miR-106a-5p
